Organism: Homo sapiens
Source: miEAA, miRTarBase mature

microRNAs (1):
- hsa-miR-335-5p

microRNA set: SLC4A8
